# EIPR1

Organism: Homo sapiens
Source: miEAA, miRTarBase mature

microRNAs (11):
hsa-miR-3125, hsa-miR-3916, hsa-miR-4480, hsa-miR-452-5p, hsa-miR-4676-3p, hsa-miR-4727-5p, hsa-miR-4769-3p, hsa-miR-580-3p, hsa-miR-6817-5p, hsa-miR-6859-5p, hsa-miR-892c-3p
